Set: protein K11-linked deubiquitination
Species: Homo sapiens
Database: Harmonizome dataset GO Biological Process Annotations 2023
Description: A protein deubiquitination process in which a K11-linked ubiquitin chain, i.e. a polymer of ubiquitin formed by linkages between lysine residues at position 11 of the ubiquitin monomers, is removed from a protein. (Gene Ontology, GO_0035871)
Link: http://amigo.geneontology.org/amigo/term/GO_0035871
Set type: biological process
Association: gene-biological process associations from curated gene annotations
Measurement: association by literature curation

Genes (10):
OTUB2, OTUD3, OTUD6A, OTUD7A, OTUD7B, TNFAIP3, USP30, USP37, VCPIP1, YOD1
